# NFATC2 (nuclear factor of activated T cells 2) (part 1 of 2)

Organism: Homo sapiens
Source: GTRD 20.06
Method: at least one ChIP-seq meta-cluster of the factor in the promoter, -1000 to +100 bp from the transcription start site

Bound genes (3219):
AC008914.1, EEFSEC, SLC6A6, ARID4B, WDHD1, CEP57, SLC33A1, TTC39C, ITPKB-IT1, DDX50, TANGO6, SSU72-AS1, SLC39A8, SEC14L1, SH3BP2, VPS8, POR, ABCE1, ASXL1, DDR1, CIART, HOPX, GTPBP3, TRMT1L, LINC01281,
IRGQ, TRIP12, TDP2, ENSG00000275613, ENSG00000267737, SUCO, LINC00869, ANKRD44-AS1, PRR3, NFE2L1-DT, KRR1, DAND5, TP53TG5, LINC01585, ANKRD29, FBXL17, RILPL2, UQCRQ, AC135048.3, ENSG00000181222, CAMK1D, EML2, MRPL45, ATXN2L, TRMT10A,
YJU2B, ENSG00000251445, CCT6B, SMG1P1, CYP27B1, GLRX, N4BP3, TRMT1, LCMT1, PRKCE, RSPH14, IFT80, STXBP3, H3C9P, PEX11G, PTPN18, EIF1B, SHOC1, ZNF383, RTN4R, AC090360.1, COX5B, NFIC, SNU13, ACIN1,
NDUFS7, CSNK2B, CYP2R1, INTS6, ABCF1, CSDE1, CLIP4, LOC101926907, EMC1-AS1, ZNF559, MAN2C1, EP300, SYT11, BSG, LCOR, PMS1, ENSG00000248861, WNT10A, ZNF652-AS1, TERC, TMEM161A, UCHL5, SLC39A13, EXOSC8, ZNF616,
CCNI, PARN, RNY3, EMC4, PDCD4, C12orf57, ENSG00000255508, ANAPC10, EFTUD2, SMARCE1, ENSG00000120709, FAM86B1, KIAA1586, ME3, C6orf52, UBR4, TNRC6B, POLR2K, SNX33, AC020922.4, KAT6B, MDM2, SLC41A1, CASP8AP2, YTHDF3,
BMF, CAPN5, UBE2D3, AC005520.5, ENSG00000240063, DCAF8, ATF6-DT, BCL9L, COPS7B, MEAF6, MTO1, HIF1AN, AMZ2, EIF3B, AC125494.1, RNF5, RASGEF1B, SMCR8, PGK1, INO80B, IL7R, AL135818.1, THEM4, TTF2, PSMA1,
NPIPB4, ZFP62, CENPL, SH2D2A, ZNF786, STAG3L3, PLPP6, DDIT4-AS1, CASC11, MATR3, IGHVIII-13-1, CCNDBP1, AC123595.2, TNFSF14, PPFIBP1, CD164, PPP3R1, RAD51AP1, ENSG00000205534, PIK3CA, TMEM243, ENSG00000255568, SLC9B2, PKM, CNOT7,
ISY1-RAB43, PLEKHA2, HNRNPD, RNU6-821P, FAM76B, WDR25, SON, LOC124900212, TIPE1, CXCR5, MEF2A, RPL15, ITPR1, IST1, NANS, KIF1B, ENSG00000279397, DEK, DSCAML1, HBS1L, ERI1, CHRM3-AS2, TBC1D13, NR4A1, ENSG00000277108,
ENSG00000269590, NELL2, PITPNB, SLC2A10, GORAB-AS1, ENSG00000230612, CD55, ECHDC1, KCNJ15, MADD, NRAD1, ENSG00000163156, MRPL2, ZFP36L1, HUWE1, CCDC97, PTEN, CRTC1, BBOF1, MRPL24, CFAP418, TCP1, ZNF839, COQ2, IL36R,
ANKMY1, UBE2D2, RNY4, SBDSP1, HNRNPL, PIGX, ALG10, POT1, TMEM123, MUC6, UTP20, USP9X, ZNF559-ZNF177, TIA1, SGO1, C22orf46P, ANKRD40, HUS1, ASF1A, BLOC1S5-TXNDC5, CDR2, ENSG00000272617, ZSCAN20, FASTKD4, SLC25A33,
NSUN6, NEK8, TOP2A, R3HDM1, AC091564.6, AC079447.1, AKR1A1, SSX2IP, H4C16, DIDO1, PSTK, CREM, NFKB2, ZNF592, TSC22D2, ZNF140, SPAG9, AC004854.2, S100A2, CRELD1, ENSG00000217488, MXD1, ATP6V1A, EIF2D, CAST,
AC017076.1, FLT4, LOC100506235, SNW1, ZNF432, LINC01353, TTC7B, TBL1XR1, INTS2, RASGRF2, AAAS, CHCHD5, SOCS3-DT, ATP5F1B, WNK1, SNORD42B, SRP54, ENSG00000283316, RPS6KB1, SOCS5, PLEKHB2, ARRDC3, ENSG00000275372, CTDP1-DT, ENO1,
FAM66B, H2AC11, AC007950.2, CHD1, SIAH2, MRPL30, REL, CASZ1, CTDNEP1, ANKRD11, ENSG00000272195, MDH1, TMBIM4, PDLIM2, NAB1, RBBP5, ZNF821, MCCC2, INPP4B, VASP, SEC61G, MCRS1, ZNF436-AS1, AC005523.1, ENSG00000231467,
RNU5B-1, LINC02168, SOWAHC, HNRNPH3, EEF2KMT, LINC01970, USP30, AC006449.6, DNAAF2, COX18, CYTH4, LOC124906892, DENND1B, ZNF793, DIAPH2, XAF1, POLR3A, MRPL18, ANKRD39, FEM1B, PRDX5, AZIN1, RBM47, GLRX3, ARHGEF1,
SNX8, THUMPD3-AS1, COXFA4, SDHAF3, MRPL51, MIR4802, AC068700.1, PEAK1, ZNF546, DIPK1A, DBF4B, ENSG00000267858, C19orf53, ENSG00000282206, GPX4, FBXL19-AS1, ENSG00000257489, UBLCP1, AGGF1, ENSG00000268870, TAGAP, CRK, KLC4, AC073508.3, USP35,
KATNB1, OPN3, LZIC, SAE1, COG3, AC112721.2, SLC39A1, MPC2, NSUN4, SF3B6, SNORD28, SLC5A3, SMG1P3, NUCLEOLIN, RREB1, LOC107984948, FOXP4-AS1, MAP2K2, ZNF493, ENSG00000259003, GOSR2, TOMM40L, RB1, UTP18, ZNF189,
ENSG00000279119, BTG2-DT, TBC1D1, HEATR5B, MEN1, SLC49A4, TYW1, WHR1, ENSG00000233937, HIBADH, COP1, ISG20, MALAT1, TSC22D4, RAB30-DT, TBC1D19, SEH1L, HMGN3, AC018653.1, RPL22, ENSG00000231154, FBRSL1, CBR3, ENSG00000170919, RFTN1,
LSM5, TFPT, AC018926.2, MIR153-2, NREP, FASTKD5, NR1D2, SNORD27, CD81, PRDM10-DT, SLFN11, SKA2, TPM3, ENSG00000237436, NUCB1, GPR107, PIK3C3, MECP2, VPS16, AMPD3, UBR2, TBC1D10A, RPL29, PDXDC2P, BUB3,
RNVU1-4, ENSG00000269533, CEP83, USP37, GCSAML, PPAN, AC013394.1, ZNF438, ENSG00000240790, MAD1L1, AL023803.3, TMEM39A, ENSG00000283549, BORCS8, SREBF2, INTS14, PTGFRN, ENSG00000255139, PEMT, PPP1R15B, BTNL12P, BAIAP2, MRTO4, NCKAP1L, CEP128,
MAML2, SMPD2, DENND2D, CXCR6, ALOXE3, UMAD1, STX6, STARD10, ZNF823, ENSG00000260342, LZTFL1, IFT38, AC026191.1, AL139286.2, RASGRP3, CORO1C, MAP3K11, ZNF808, EMC9, DMTF1, KIF23, NR3C2, B9D2, ALKBH2, EML6,
ENSG00000270332, GTF2H1, NSMAF, ENSG00000156273, TCERG1, NQO2-AS1, PPP6R1, MSTO1, DDIAS, SUPT16H, ENSG00000105793, ATP2C1, CCNL1, SLC25A12, MTMR9, ZNF132, SLC25A32, AC254633.1, SEC24C, PIGP, TMEM198B, POLR3E, TMEM134, AURKAIP1, COA5,
HPS5, AP3D1, MTATP8P1, SMURF2, MRPL3, PPP2R3C, SLC43A1, TXNDC9, AP000757.2, RCOR3, SPATA13, ZNF143, AP001107.3, H4C3, GIPR, TRIM59, SNORD55, NFATC1, YLPM1, SNX10, METTL13, ZNF776, UXT, RSL24D1, ADAR,
DEGS1, ERAP2, KCNA1, ZNF319, AIMP1, BECN1, ZNF644, AL359636.1, EIF3J-DT, OGFOD1, MTRF1, ENSG00000270775, BAIAP2-DT, FLJ38576, PPIP5K2, OR1X1P, AL138899.1, ZEB2, PRIMPOL, C2orf76, ERAP1, ZNF292, CACTIN, PLEKHJ1, CDCA5,
R3HCC1L, S100A4, MIR4715, KPNB1-DT, AC078929.1, NGDN, MTBP, NELFE, SOX6, GLIDR, MTA2, ENSG00000204860, AC009041.1, PSMB9, NOL7, ELAC1, ENSG00000064489, TMEM63B, RNU6ATAC32P, TTC28-AS1, BTBD1, FASLG, LFNG, SLC28A2-AS1, IL2RG,
FOXN3-AS1, CEP83-DT, ZNF736, ZNF410, AL353732.1, GAD1, RAB40C, NOCT, Telomerase-vert, KMO, TM2D3, COX20, ENSG00000144785, PLAAT4, PDE6D, RTN4, ENSG00000277599, FOXRED1, ENSG00000250666, PIGL, C12orf76, DCAF6, VWA1, MED7, COPE,
GIN1, TNFAIP8, NDUFS3, PNPO, LINC02265, PPP1R21, USF1, PRR11, CCNK, MAP3K8, RBKS, BRCA2, AL645608.8, ENSG00000228782, CTLA4, HMGB1, ENSG00000225808, ADGRE5, TMEM70, FRYL, FANCM, NUDT2, SRP19, ZGRF1, TNIK,
PLP2, POP5, ZNF101, NFYC, DUSP23, ENSG00000258790, MYH9-DT, SEC16A, IFIT3, TBC1D5, ENSG00000246560, NBPF12, ENSG00000225173, CLEC7A, CD40LG, HBP1, ENSG00000277072, METAP2, APEX1, ENSG00000229922, TIMM10, ANXA11, ENSG00000283519, RNVU1-3, DCTPP1,
ZNF473, PNKD, EIF1, CA13, LCK, ALPK2, SULT1B1, PPIL6, PRDX1, LIF, STX8, RPPH1, LDLRAD4, ENSG00000260249, AC008686.1, HSPA5, BAZ2A, ATP6V1B2, F8, LINC01888, LRRC8B, GPN2, RIMOC1, UNK, AF213884.3,
LINC01480, CCAT2, SMC2, SERTAD1, PDHA1, DBNDD1, NR4A3, UBE2V1, ACTMAP, SLF1, DANCR, TRAJ11, RBMS2, PNRC1-DT, ENSG00000272645, CCDC47, DDB2, AL596094.1, HSP90AB1, CALM3, MSL2, AP2B1, HSPA9, DLGAP1-AS6, PIGU,
ENSG00000245958, IVNS1ABP, ANXA2R-AS1, PLCXD2, SEC62, HNRNPK, YBX3, RPRD1B, GINS4, AC012676.3, SPIN2B, RAB30, UBFD1, BCL9, NCAPH2, MTOR-AS1, ARHGAP19-SLIT1, PRPF40B, CLASP1, FDPS, TMBIM1, PAXBP1-AS1, BMI1, AC044849.1, DHX35,
HERC5, LINC01409, CELF2, NAA15, ZMIZ1-AS1, APLF, SGK1, SF3B3, UBQLN1, TOMM70, CDK5RAP2, CAGE1, MTCO3P12, SPATA1, SELENOK, SLC35B1, ENSG00000225760, AC023389.1, LINC01366, SLTM, SENP7, TIRAP-AS1, DUSP7, NMNAT1, PMM1,
RCC1, RBFA, ISG20L2, UBE2B, UTP4, MORF4L1, IGF1R, UBC, LONRF3, RNVU1-1, SNHG8, FBRS, TIMM22, BRPF3, ATP11A, C2orf15, CATSPER2P1, ENSG00000239969, BRWD3, NDRG1, ELK4, ENSG00000231304, RAD51-AS1, ZZZ3, CD101-AS1,
TRIM38, SFSWAP, HACD2, MIR1206, ENSG00000259088, ZC3H18, RPS25, ZNF514, ILF3, OTUD4, ENSG00000212978, H2AC12, ENSG00000215154, CALHM6, ZNF529-AS1, WDR6, ENSG00000213160, NUBPL, NIF3L1, TRMO, ENSG00000249755, ITFG2-AS1, DNAJC27-AS1, GCNT2, STK11IP,
ZNF805, RPL23A, PGA3, C3, SLC20A2, CREBL2, UBASH3B, CSNK1G3, CACNA2D4, PPIB, STAG1, NDRG4, ENSG00000256248, GYPC, ANKHD1-DT, CFL1, FUNDC2, NPHP3, ARPC3, MAP2K3, BCL2A1, TUBD1, TMEM60, TXNL1, AL158055.1,
RMRP, WDR24, ZNF416, REXO2, AC007029.1, AL589684.1, CDIPT, ZRANB2-DT, TMEM259, SRSF2, USP47, ATPAF1, S100A11, RPS19BP1, ENSG00000234663, ENSG00000250519, ENSG00000244560, AL161729.1, ANKHD1-EIF4EBP3, SEPTIN7P13, NME1, ENSG00000256861, NPAS1, UBE2M, MACF1,
MBTD1, RPS14, SREK1IP1, RCAN1, BRD2, PRKCH-AS1, DOCK9, RHBDD2, LIPC, LOC105378482, KLF6, TXNRD1-AS1, SNRNP40, SLC22A23, ENSG00000261459, ENSG00000225138, HS3ST3B1, SCAANT1, HSD17B7, AC009812.1, CNPY4, NSL1, ENSG00000240875, POLM, THRAP3,
AC016831.1, PSMG1, ADA, PCAT19, ACO2, SETD3, MED28, RNU4-1, SSRP1, TRIM69, SP140, TFEB, ENSG00000269921, GNPDA1, NFKBIA, ATP13A4, FASTKD1, CHI3L2, CENPM, SEPTIN7P2, VWA5A, ZNF747, SEC22B, LINC01926, ACTR1B,
PC, CFAP210, COQ8B, SNORA21, CHKB, RNPEPL1, TRAJ35, SF1, RNU5E-6P, PDAP1, MTOR, PITPNM2, AL133268.3, RRP12, AC023302.1, ZRANB2, ST6GAL1, POFUT3, RBMS1, ENSG00000270316, HDDC3, GGA2, ARMH4, SSBP2, SMPD1,
VPS26B, SLC38A2, MAP4K3-DT, ZNF844, CLEC4OP, SLC12A2, ENSG00000119812, TMEM232, GANC, MRPL48, DECR1, KPNB1, WBP4, AP1AR, ZMIZ1, SCARNA2, AP003419.3, PTCH1, ENSG00000215447, SMIM12, SLC11A2, SAMD13, AC079305.3, ENSG00000229666, PPP1R37,
FOXN2, EEF1B2, LNP1, BTG2, CR1L, KANSL1, AC005696.1, MITD1, TSHZ3, RAC2, GPR19, AAGAB, STK10, HMG20A, DNAAF10, ZNF687, ATXN1L, GVINP1, MINDY2-DT, COG8, QRICH1, MTUS1, FGFR1OP2, PLEKHH3, YARS1,
ENSG00000272269, STK35, MTRF1L, GTF3C3, ING1, SPHK2, CHST11, RASSF5, NIPA2, AP003419.2, DHRS7B, SNORA50C, ENSG00000257155, IL32, LCLAT1, N4BP2L1, TMBIM6, PDCD10, SBF2-AS1, ETAA1, ATF2, VPS33A, AC006581.2, ZNF230-DT, CBLL1,
TOX4, ENSG00000239523, PNPLA8, FXYD5, NEDD9, AC245052.1, SAAL1, TRBC2, SNHG29, CLTC, NBPF1, LAG3, DLX4, CCT6A, PPP5D1P, FNDC3B, AC092634.4, SPSB1, SNAP23, ITPR1-DT, WDR7, EGR3, PPP2R2A, THAP1, ENSG00000279673,
ZDHHC6, GABPB2, ENSG00000188002, PHF12, DDX5, GLS, ENSG00000257839, CLPX, HDAC6, AC017083.1, MIR4482, NOP10, COG2, NXF1, NRROS, CYP4V2, ENSG00000231310, ARFIP1, CBFB, TYW5, ENSG00000255432, PITPNC1, NFE2L2, SCARNA20, NFKBID,
LINC00515, RPL3, EARS2, CDC73, NECAP1, ENSG00000260729, LOC100128059, ORMDL1, UBASH3A, SLFN12, LUCAT1, TRIM32, ALG10B, PTPRA, GALK1, CES2, ARAP2-AS1, PALD1, UEVLD, CNEP1R1, ZNRF3, ENSG00000115239, GFI1, GGA1, RNF44,
ATP6V1E1, SERAC1, ANKZF1, MBLAC2, TTLL5, TAF5, NRBP1, HASPIN, POLDIP3, ANKRD42-DT, DYNLT3, DNAJC14, SLAMF7, ITFG1, RIC8B, NME6, PTGIR, WDR81, GORAB, DRC9, BBS10, DNM2, TIPIN, CCDC124, MDM4,
OSBPL3, CANT1, UBE2D4, DGKA, TAGAP-AS1, TTC33, KLHDC10, CUL2, TNFSF9, NMT1, AL158817.1, VAV3, SNRPD2, TRAV19, AC025442.1, DDX18, LINC00604, ZNF219, DENND4A, PRORP, BAG2, DZANK1, DNAAF19, CD274, LOC124900275,
BHLHE40, RAPGEF1, ZMPSTE24, ENSG00000267699, SLC38A4-AS1, IL4R, TYSND1, RNU6-481P, CEP85L, IFRD1, ATP5MJ, GTF3C1, C6orf62, STAG3L4, KIF21A, IL6, SELL, DDX39B-AS1, SNORD25, BFAR, ITGA5, QPCT, LIMD1, KDM3A, POC5,
HSPA1B, ZNF75A, RPS8, PRRC2A, ZNF235, ENSG00000225914, TET3, TRAJ12, RPS12, INO80C, DNAJC27, BTRC, SIRT1, MBNL1, C14orf93, B2M, AC087190.2, ARID4A, ZFP90, EIF4A3, POLR1B, NAMPT, ALG1L9P, TFAP2E-AS1, SNORD26,
MIXL1, SNX25P1, AC020910.5, FMC1, CSRP1, DHX8, DYNLRB1, DUSP16, PIGK, MRPS18C, MRTFA, GIT1, AC087239.1, DHRS12, RLF, SCYL3, MZT1, KRT73, SNORD46, ENSG00000271680, AKT2, LRIG2, SATB1, LY96, BRAF,
CLCN3, OSGEPL1-AS1, PREPL, PSEN1, CBR4, ENSG00000254887, RTL6, GBP2, ZBTB11, ENSG00000267321, RNU6-1231P, RPS9, RAB18, MAD2L1BP, CSNK1A1, ENSG00000263020, ENSG00000259171, HNRNPA3, DENR, TOP3A, LCMT1-AS1, SLC35D2, NAT10, ENSG00000276362, STK17B,
LINC01569, RNU6-1, TTC41P, PJA2, AC106739.1, MZT2A, HGS, RBIS, GOLM2, FAM156A, KLF2-DT, COQ4, YME1L1, CEP63, PGAM5, ADGRL1, UBB, CTNNA1, ENSG00000260219, MIR22HG, ZBTB5, ZNF143-AS1, ASNSD1, GSTO2, TSC22D1,
NXT2, SERF2, TBC1D17, MARCHF6, DPP9, SBDS, STX16-NPEPL1, NEAT1, ZNF436, ENSG00000257052, SNHG1, ENSG00000255254, SLC5A6, AC019254.1, GVQW3, TM4SF20, JARID2-AS1, CYTOR, ARID5B, BICD1-AS1, EEF1G, SC5D, SHOC2, TUBGCP6, PTBP2,
TMEM200B, TOR1AIP2, GPR171, CDIPTOSP, CAT, NOL9, ZBTB14, CCDC146, ENSG00000258082, ENSG00000228327, THAP2, GARNL3, ANXA2R, ENSG00000274075, CCDC86, PLXDC1, PHKB, AC012358.3, LINC01144, COMMD6, LTN1, ENSG00000275294, PRKCQ-AS1, ZNF397, ATP6V0CP3,
DIXDC1, AC025423.1, AKT3, ACVR1, MT-TE, CCDC144CP, TUBA4A, SLC24A1, ENSG00000277427, PABPN1, CSRNP1, CAMKMT, SNHG10, UQCC4, VPS45, SSBP1, CPEB4, CCDC30, PTPRF, GTF2A2, POLG2, LINC01347, DNAJC7, MIR4271, LEF1-AS1,
SFMBT2, SPRY1, PRNP, KIFC1, APEH, TMEM18, POMZP3, EMP1, LY9, NDUFB2, ATXN7L1, TBL2, RNU5D-1, TREX2, HADHB, ENSG00000279259, HSPBAP1, DUX4, ENSG00000259953, PSMG2, VPS37B, MAPK6, ATG13, RN7SL23P, CDC27,
SOD2, ZNF771, ARK2N, HSP90B1, AC020651.1, RPSAP31, ADCY3, ENSG00000262810, LNPEP, ZNF548, MDN1, NDUFA10, MLF2, H2BC11, ZFPL1, MYG1, FAM187A, SNF8, NOP53, GSTCD, TAF6, AL359232.1, RANBP1, FBXO4, ENSG00000258325,
ENSG00000215483, COX7B, VAMP8, ARL2-SNX15, CD48, ZNF304, ZNF589, AL357314.1, HSP90AA1, ENSG00000257065, MAP1LC3A, AKAP13, E2F6, METTL9, SLC39A10, PSAT1, ANKRD13C-DT, ERG28, POM121, TIMM9, SLC25A19, ENSG00000274430, DTD2, RAB2B, PDXK,
EIF2AK1, SNORA26, AL691403.2, ENSG00000280367, AC040904.1, RPL8P5, MYEOV, ENSG00000232118, RTF2, FBXL5, PDCD6, ENSG00000239911, RNU2-2, ARRDC4, TBL1X, PIH1D2, C3orf52, GRAMD4, PLXNC1-AS1, LARP7, XPO1, TXK, ENSG00000226864, PDPR, COQ8A,
MRPL20, NEK7, NDFIP2-AS1, SETD1A, AL353622.2, UBE3B, AC005540.1, AREG, ALS2, AC090559.2, SCN8A, NAA30, MAP3K3, ITPRIP, MT-ND6, TMEM35B, TMEM222, SNRPC, BDH1, PCED1B, H2BC10, PEX3, MRPL33, GZMOP, FAM216A,
KLHL6, EIF2AK3-DT, NOLC1, MGRN1, ENSG00000278050, DEMA1, SMPD4BP, RPA3, KPNA2, ZNF518A, DMAP1, POLR3G, NIN, TRAJ7, POLB, FBXW7, SP110, SKIC2, EPC1, RPS3A, SEC61B, ALG3, RNU4-83P, VTI1A, ENSG00000230021,
MYH9, AC233976.1, ENSG00000269038, ARL16, CAMTA2, ATP6V1E2, ZNF627, AL031773.1, ATF6, AC108693.2, ESS2, ENSG00000263884, AC068724.1, CEP57L1, SERPINI1, SNORD17, TCAF1, ATF4, STPG2, KHSRP, HARBI1, CD72, MAIP1, ENSG00000278863, ZC3H10,
LCP2, GNG2, AL390760.1, GAN, SSC5D, MIR4434, NR4A2, ENSG00000261045, USP6NL-AS1, PLS1, BRF2, ARHGAP25, PCNX3, KBTBD7, SLX9, CNDP2, RHOQ, ENSG00000213601, SLC12A2-DT, RHOG, NUMA1, BORA, AC022784.6, ZNF708, HDAC4,
ENSG00000175841, HMBOX1, LRIG2-DT, INO80B-WBP1, PITPNM1, GHITM, ATG101, PGM1, RNU6-1105P, SYCE3, SMG6, NF2, CDC42, ARHGDIB, PTPN7, CANX, RNU5A-1, BICRA, POU2AF1, GALT, ZKSCAN4, HSPA5-DT, SMARCAD1-DT, PPA1, HSPA6,
ENSG00000259467, ASTN2, ADPRS, ENSG00000248884, MIATNB, SUN1, POU2F2, CAPG, CEP95, HSF1, ENSG00000267764, STOML2, MGME1, AC025766.1, DYRK1A, AC139768.1, ZNF674-AS1, PMS2P4, BICRAL, CDC5L, MAST4, PPARD, FLOT1, WARS2-AS1, SNORA9,
CEP164, ADNP, ZNF800, ZNF831, ACTR6, GRK6, ENSG00000269181, ACADM, NEIL2, TARBP1, TMEM71, MRPS7, AC093503.1, ENSG00000184612, HELQ, NMI, HINT2, VMP1, AC069213.1, C11orf98, PCBP2, CTNNB1, LINC02848, SNORD104, RABGAP1L
